# tolerance induction to lipopolysaccharide

Organism: Homo sapiens
Source: Gene Ontology annotations
Aspect: biological process
Evidence codes: IDA direct assay; IEA electronic annotation; IMP mutant phenotype

Tolerance induction directed at lipopolysaccharide antigens.

Genes annotated directly (2):
- ACOD1 (aconitate decarboxylase 1): involved in, IDA PMID:23609450; IEA
- TNFAIP3 (TNF alpha induced protein 3): involved in, IMP PMID:21220427

Identifier: GO:0072573
Synonyms: tolerance induction to LPS
Parent terms: is a tolerance induction; is a negative regulation of lipopolysaccharide-mediated signaling pathway; part of cellular response to lipopolysaccharide
